LDHC (Homo sapiens): relations recorded in curated interaction databases

LDHC interacts with ARF1 (BioGRID) [PMID 26344197]; ARF4 (BioGRID) [PMID 26344197]; ARF5 (BioGRID) [PMID 26344197]; BRCA1 (BioGRID) [PMID 22990118]; BRD4 (BioGRID) [PMID 21555454]; COMT (BioGRID) [PMID 33961781]; DNAJC12 (BioGRID) [PMID 33961781]; EIPR1 (IntAct/BioGRID) [PMID 28514442, 33961781]; ELMOD1 (IntAct/BioGRID) [PMID 28514442, 33961781]; FMO1 (BioGRID) [PMID 33961781]; LDHA (IntAct/BioGRID) [PMID 28514442, 33961781, 35271311]; LDHAL6A (BioGRID) [PMID 33961781]; LDHB (IntAct/BioGRID) [PMID 28514442, 33961781, 35271311]; LIG4 (BioGRID) [PMID 22990118]; LUCAT1 (BioGRID) [PMID 30690837]; MAPK7 (BioGRID) [PMID 23428871]; MDH1 (BioGRID) [PMID 26344197]; MED24 (BioGRID) [PMID 33961781]; NME2 (BioGRID) [PMID 26344197]; NPAP1 (BioGRID) [PMID 33961781]; PRKN (BioGRID) [PMID 35256949]; RAB1A (BioGRID) [PMID 26344197]; RAB1B (BioGRID) [PMID 26344197]; RBL2 (BioGRID) [PMID 16600870]; SLC24A3 (BioGRID) [PMID 33961781].
LDHC interacts with SOD1 (BioGRID) [PMID 26344197]; SRPK2 (BioGRID) [PMID 26167880]; SSB (BioGRID) [PMID 35271311]; TALDO1 (BioGRID) [PMID 26344197]; TEX101 (IntAct/BioGRID) [PMID 30097533]; TLE3 (IntAct/BioGRID) [PMID 28514442, 33961781]; TM2D3 (BioGRID) [PMID 33961781]; TPI1 (BioGRID) [PMID 26344197]; TUBA1C (BioGRID) [PMID 33961781]; UBE2N (BioGRID) [PMID 26344197]; WDR1 (BioGRID) [PMID 26344197]; ZNF675 (BioGRID) [PMID 33961781].